Organism: Bos taurus
Source: Gene Ontology annotations
Aspect: molecular function
Evidence codes: IBA biological aspect of ancestor; IDA direct assay; IEA electronic annotation; ISS sequence or structural similarity

Genes annotated directly (8):
- CYBB (cytochrome b-245 beta chain): contributes to, IEA
- CYCS (cytochrome c, somatic): enables, IEA; IBA
- CYCT (cytochrome c, testis): enables, IEA; IBA
- ETFA: enables, IEA; ISS; IBA
- ETFB: enables, IEA; ISS; IBA
- FDX1 (ferredoxin 1): enables, IDA PMID:12069587; IDA PMID:15110249; IBA; IEA
- FDX2 (ferredoxin 2): enables, IEA; ISS; IBA
- NDOR1 (NADPH dependent diflavin oxidoreductase 1): enables, ISS

Genes annotated directly: enables, IEA (13):
SDHB, NQO2, CYBA, STEAP4, LOC100847304, CIAPIN1, COX3, MT-CO3, CYC1, A0A3Q1M728, NDUFS1, SDHC, CYTB

Further genes annotated to more specific terms (29):
- A0AAA9SEY3
- AIFM2 (AIF family member 2)
- COX1 (cytochrome c oxidase subunit I)
- COX2 (cytochrome c oxidase subunit II)
- COX4I2 (cytochrome c oxidase subunit 4I2)
- COX5A (cytochrome c oxidase subunit 5A)
- ETFDH
- MT-CO1
- MT-ND1
- MT-ND5
- ND1 (NADH dehydrogenase subunit 1)
- ND2 (NADH dehydrogenase subunit 2)
- ND3 (NADH dehydrogenase subunit 3)
- ND4 (NADH dehydrogenase subunit 4)
- ND4L (NADH dehydrogenase subunit 4L)
- ND5 (NADH dehydrogenase subunit 5)
- ND6 (NADH dehydrogenase subunit 6)
- NDUFA10 (NADH:ubiquinone oxidoreductase subunit A10)
- NDUFA13 (NADH:ubiquinone oxidoreductase subunit A13)
- NDUFAB1 (NADH:ubiquinone oxidoreductase subunit AB1)
- NDUFB7 (NADH:ubiquinone oxidoreductase subunit B7)
- NDUFS2 (NADH:ubiquinone oxidoreductase core subunit S2)
- NDUFS3 (NADH:ubiquinone oxidoreductase core subunit S3)
- NDUFS4 (NADH:ubiquinone oxidoreductase subunit S4)
- NDUFS7 (NADH:ubiquinone oxidoreductase core subunit S7)
- NDUFS8 (NADH:ubiquinone oxidoreductase core subunit S8)
- NDUFV1 (NADH:ubiquinone oxidoreductase core subunit V1)
- NDUFV2 (NADH:ubiquinone oxidoreductase core subunit V2)
- UQCRFS1 (ubiquinol-cytochrome c reductase, Rieske iron-sulfur polypeptide 1)

GO term: electron transfer activity
A molecular function representing the directed movement of electrons from one molecular entity to another, typically mediated by electron carriers or acceptors, resulting in the transfer of energy and/or the reduction-oxidation (redox) transformation of chemical species. This activity is fundamental to various biological processes, including cellular respiration and photosynthesis, as well as numerous enzymatic reactions involved in metabolic pathways.
Identifier: GO:0009055
Parent terms: is a molecular_function
Child terms with annotated genes: cytochrome-c oxidase activity (7); electron-transferring-flavoprotein dehydrogenase activity (2); quinol-cytochrome-c reductase activity (3); NADH dehydrogenase (ubiquinone) activity (22)
